Curated Gene Ontology annotations of one organism
Evidence codes: EXP inferred from experiment; IDA direct assay; ISS sequence or structural similarity

(S)-canadine synthase activity (molecular function, GO:0047056)
- CYP719A1 ((S)-canadine synthase): enables, IDA PMID:12732624

(S)-corytuberine synthase activity (molecular function, GO:0102963)
- CYP80G2 (Corytuberine synthase): enables, EXP PMID:18230623

(S)-norcoclaurine synthase activity (molecular function, GO:0050474)
- PR10A (S-norcoclaurine synthase 2): enables, ISS

intracellular membrane-bounded organelle (cellular component, GO:0043231)
- CYP719A1: located in, IDA PMID:12732624

isoquinoline alkaloid biosynthetic process (biological process, GO:0033075)
- CYP719A1: involved in, IDA PMID:12732624

Organism: Coptis japonica
